DYNC1I1 (Homo sapiens): relations recorded in curated interaction databases

DYNC1I1 interacts with ACADM (BioGRID) [PMID 34133714]; ACTR10 (BioGRID) [PMID 28718761]; ACTR1A (BioGRID) [PMID 28718761]; AIP (BioGRID) [PMID 28718761]; AMBRA1 (BioGRID) [PMID 20921139]; ANK2 (IntAct) [PMID 19927128]; ANXA7 (IntAct/BioGRID) [PMID 21900206]; APP (IntAct) [PMID 32814053]; BECN1 (BioGRID) [PMID 20921139]; BICD1 (IntAct/BioGRID/HPRD) [PMID 17139249, 28718761]; BICD2 (IntAct/BioGRID) [PMID 11483508, 22956769, 23664119, 28718761]; BTF3 (BioGRID) [PMID 28718761]; BTF3L4 (BioGRID) [PMID 28718761]; C15orf39 (IntAct/BioGRID) [PMID 28514442]; CADM4 (IntAct/BioGRID) [PMID 21900206]; CALD1 (BioGRID) [PMID 28718761]; CCT2 (BioGRID) [PMID 28718761]; CCT4 (BioGRID) [PMID 28718761]; CCT5 (BioGRID) [PMID 28718761]; CCT6A (BioGRID) [PMID 28718761]; CCT7 (BioGRID) [PMID 28718761]; CCT8 (BioGRID) [PMID 28718761]; CDKN1A (IntAct/BioGRID) [PMID 21900206]; CUL3 (IntAct/BioGRID) [PMID 21145461]; DBT (BioGRID) [PMID 28718761].
DYNC1I1 interacts with DCTN1 (IntAct/BioGRID) [PMID 21900206, 22956769, 23475693, 28718761, 32814053]; DCTN2 (BioGRID) [PMID 22956769, 28718761]; DCTN4 (BioGRID) [PMID 28718761]; DISC1 (IntAct/BioGRID) [PMID 28514442, 33961781]; DNAJC7 (BioGRID) [PMID 28718761]; DNM2 (IntAct/BioGRID) [PMID 21900206]; DYNC1H1 (IntAct/BioGRID) [PMID 22956769, 28514442, 28718761, 33961781]; DYNC1I2 (IntAct/BioGRID) [PMID 28514442, 28718761, 33961781]; DYNC1LI1 (IntAct/BioGRID) [PMID 22956769, 28514442, 28718761, 30250299, 33961781]; DYNC1LI2 (IntAct/BioGRID) [PMID 28514442, 28718761, 33961781]; DYNC2I2 (IntAct/BioGRID) [PMID 28514442, 33961781]; DYNLL1 (BioGRID/HPRD) [PMID 11148209, 12475239, 20921139, 33961781, 34133714]; DYNLL2 (IntAct/BioGRID/HPRD) [PMID 16189514, 33961781]; DYNLRB1 (IntAct/BioGRID/HPRD) [PMID 12475967, 16189514, 28718761, 33961781]; DYNLT1 (BIND/BioGRID/HPRD) [PMID 8943288, 12475239, 15992542, 28718761, 33961781]; DYNLT3 (BioGRID) [PMID 12475239, 28718761, 33961781]; ECPAS (BioGRID) [PMID 20682791]; EIF4E (BioGRID) [PMID 28718761]; EMILIN1 (BioGRID) [PMID 17609108]; EP300 (BioGRID) [PMID 23133622]; FAM110A (IntAct/BioGRID) [PMID 21900206]; FAM83D (IntAct/BioGRID) [PMID 21900206, 28514442, 33961781]; FBP1 (IntAct/BioGRID) [PMID 21900206]; FKBP4 (BioGRID) [PMID 28718761]; GNB1 (BioGRID) [PMID 12359736].
DYNC1I1 interacts with GRB7 (IntAct/BioGRID) [PMID 21900206]; GSK3B (HPRD) [PMID 17139249]; H3-4 (IntAct/BioGRID) [PMID 30021884]; HLCS (BioGRID) [PMID 28718761]; HSP90AA1 (BioGRID) [PMID 28718761]; KAT7 (IntAct/BioGRID) [PMID 21900206]; KCNA5 (BioGRID) [PMID 16051887]; KLC3 (BioGRID) [PMID 18784752]; KRT19 (BioGRID) [PMID 28718761]; LCOR (IntAct) [PMID 35914814]; MAP1LC3B (IntAct) [PMID 32814053]; MCC (IntAct/BioGRID) [PMID 21900206]; MCRS1 (BioGRID) [PMID 27263857]; MGA (IntAct/BioGRID) [PMID 28514442]; NAGK (IntAct/BioGRID) [PMID 21900206]; NDEL1 (IntAct/BioGRID) [PMID 14970193, 19927128, 22159412, 31815665]; NIN (BioGRID) [PMID 28718761]; NUDC (BioGRID) [PMID 28718761]; NUDT21 (IntAct/BioGRID) [PMID 21900206]; PAFAH1B1 (BioGRID) [PMID 18784752, 19622634, 21652625]; PFDN1 (BioGRID) [PMID 28718761]; PFDN2 (BioGRID) [PMID 28718761]; PFDN4 (BioGRID) [PMID 28718761]; PFDN5 (BioGRID) [PMID 28718761]; PFDN6 (BioGRID) [PMID 28718761].
DYNC1I1 interacts with PIN1 (IntAct/BioGRID) [PMID 21900206]; PNP (IntAct) [PMID 32814053]; PPM1A (BioGRID) [PMID 28718761]; RAD50 (BioGRID) [PMID 28718761]; RAP1GAP (IntAct/BioGRID) [PMID 21900206]; RBPMS (BioGRID) [PMID 34133714]; RCC1 (IntAct/BioGRID) [PMID 21900206]; RPL23 (IntAct/BioGRID) [PMID 28514442]; RPL28 (BioGRID) [PMID 28718761]; RUNDC3B (IntAct/BioGRID) [PMID 21900206]; RUVBL1 (BioGRID) [PMID 28718761]; S100B (IntAct) [PMID 32814053]; SAMD1 (IntAct/BioGRID) [PMID 28514442]; SEPTIN7 (BioGRID) [PMID 28718761]; SMAD2 (IntAct) [PMID 20195357]; SMN1 (IntAct/BioGRID) [PMID 21900206]; SMN2 (IntAct/BioGRID) [PMID 21900206]; SPHK2 (BioGRID) [PMID 30250299]; SQSTM1 (IntAct) [PMID 32814053]; STAU1 (IntAct/BioGRID/HPRD) [PMID 15121898, 15303970]; STUB1 (BioGRID) [PMID 28718761]; SUGT1 (BioGRID) [PMID 28718761]; SYK (IntAct) [PMID 32814053]; SYNJ1 (BioGRID) [PMID 28718761]; TAOK1 (IntAct/BioGRID) [PMID 21900206].
DYNC1I1 interacts with TCP1 (BioGRID) [PMID 28718761]; TK1 (IntAct/BioGRID) [PMID 21900206]; TP53 (IntAct) [PMID 16616141]; TRIM58 (BioGRID) [PMID 25241935]; TRIM67 (BioGRID) [PMID 36215168]; TTC1 (BioGRID) [PMID 28718761]; TUBB1 (IntAct) [PMID 16616141]; TUBB3 (BioGRID) [PMID 18784752]; UTP14A (IntAct) [PMID 32814053]; VBP1 (BioGRID) [PMID 28718761]; VPS29 (IntAct) [PMID 32814053]; WDCP (IntAct/BioGRID) [PMID 21900206]; YTHDF1 (BioGRID) [PMID 34133714]; ZW10 (IntAct) [PMID 15824131].
DYNC1I1 is in a complex with BICD2 (CORUM) [PMID 28883039]; DCTN1 (CORUM) [PMID 17403682, 28883039]; DYNC1H1 (CORUM) [PMID 17403682]; DYNC1LI1 (CORUM) [PMID 17403682]; DYNLL1 (CORUM) [PMID 17403682].